Organism: Caenorhabditis elegans
Source: WormBase phenotype annotations

Genes whose perturbation gives this phenotype (9):
- R13H8.6: (allele) WBPaper00031241
- daf-16 (Forkhead box protein O): (allele) WBPaper00031241
- teg-4 (Splicing factor 3B subunit 3): (allele) WBPaper00031241
- R13H8.3 (ncRNA): (allele) WBPaper00031241
- ser-3 (G-protein coupled receptors family 1 profile domain-containing protein): (allele) WBPaper00031241
- R13H8.5 (ncRNA): (allele) WBPaper00031241
- eat-2 (Neuronal acetylcholine receptor subunit eat-2): (allele) WBPaper00031241
- ser-7 (G-protein coupled receptors family 1 profile domain-containing protein): (allele) WBPaper00031241
- ser-4 (G-protein coupled receptors family 1 profile domain-containing protein): (allele) WBPaper00031241

Phenotype: cyproheptadine resistant
Animals fail to respond to the concentration of cyproheptadine that elicits a response in control animals. Alternatively, animals require increased concentration or longer exposure to this compound to elicit the response compared to control animals.
Identifier: WBPhenotype:0001603
Parent terms: is a chemical resistant; is a biogenic amine receptor antagonist resistant
